Relations of Homo sapiens RBM25 in curated interaction databases, through Pathway Commons

RBM25 interacts with ACAP3 (BioGRID) [PMID 33961781]; ACE2 (BioGRID) [PMID 36057605]; ACTC1 (BioGRID) [PMID 30890647]; ACTR1A (BioGRID) [PMID 35831314]; ADARB1 (BioGRID) [PMID 32433965]; ADRM1 (BioGRID) [PMID 35831314]; AGO2 (BioGRID) [PMID 32414810]; ALG13 (BioGRID) [PMID 29395067]; AMBRA1 (BioGRID) [PMID 35271311]; ANKRD50 (BioGRID) [PMID 33961781]; AP3D1 (BioGRID) [PMID 26344197]; AR (BioGRID) [PMID 35785414]; ARAF (BioGRID) [PMID 29777862]; ARHGAP26 (IntAct/BioGRID) [PMID 32203420]; ATF1 (BioGRID) [PMID 29884807]; ATP6V1G2 (BioGRID) [PMID 33961781]; ATXN2L (BioGRID) [PMID 24981860]; ATXN3 (BioGRID) [PMID 30455355]; B3GNT2 (BioGRID) [PMID 33961781]; BAG2 (BioGRID) [PMID 33961781]; BARD1 (BioGRID) [PMID 22990118]; BIRC3 (BioGRID) [PMID 30948266]; BLM (IntAct) [PMID 26496610]; BMI1 (IntAct) [PMID 34316702]; BRD3 (BioGRID) [PMID 30554943, 31753913].
RBM25 interacts with BRD4 (BioGRID) [PMID 21555454, 30554943, 31239290, 32416067, 35987950]; BRD7 (BioGRID) [PMID 30940648]; C1orf35 (BioGRID) [PMID 24981860]; CAPRIN1 (IntAct/BioGRID) [PMID 30021884, 35831314]; CBX4 (BioGRID) [PMID 24981860]; CCNT1 (IntAct/BioGRID) [PMID 24981860]; CDK11A (IntAct/BioGRID) [PMID 23602568]; CDK11B (BioGRID) [PMID 22939629]; CDK9 (BioGRID) [PMID 24981860]; CFAP20 (IntAct/BioGRID) [PMID 28514442]; CFTR (IntAct) [PMID 31324722, 36012204]; CHD3 (BioGRID) [PMID 28977666]; CHD4 (BioGRID) [PMID 28977666, 35831314]; CHEK2 (IntAct/BioGRID) [PMID 23178491]; CHMP4C (BioGRID) [PMID 31586073]; CIT (BioGRID) [PMID 31586073]; CKAP4 (BioGRID) [PMID 24981860]; COPS3 (BioGRID) [PMID 35831314]; CPSF1 (BioGRID) [PMID 24981860]; CPSF6 (BioGRID) [PMID 24981860]; CPSF7 (BioGRID) [PMID 24981860]; CSNK1D (BioGRID) [PMID 24981860]; CTTN (BioGRID) [PMID 24981860]; CUL4B (BioGRID) [PMID 28225217]; CUL7 (BioGRID) [PMID 24711643].
RBM25 interacts with CYCS (BioGRID) [PMID 33961781]; DCAF13 (BioGRID) [PMID 24981860]; DCPS (BioGRID) [PMID 29478914]; DCTN2 (BioGRID) [PMID 35831314]; DDRGK1 (BioGRID) [PMID 32807901]; DDX23 (BioGRID) [PMID 34079125]; DDX39B (BioGRID) [PMID 27684187]; DDX41 (IntAct) [PMID 25920683]; DDX42 (BioGRID) [PMID 24981860]; DDX56 (BioGRID) [PMID 24981860]; DDX6 (BioGRID) [PMID 24981860]; DEK (BioGRID) [PMID 35831314]; DHX8 (BioGRID) [PMID 34079125]; DNAJA1 (BioGRID) [PMID 35831314]; DOT1L (BioGRID) [PMID 35850772]; DPF2 (BioGRID) [PMID 35831314]; DRAP1 (BioGRID) [PMID 35831314]; DYRK2 (IntAct) [PMID 32707033]; E2F4 (BioGRID) [PMID 35253629]; EED (BioGRID) [PMID 24457600]; EGFR (IntAct/BioGRID) [PMID 24189400, 28065597]; EIF5A (BioGRID) [PMID 24981860]; ELAVL1 (BioGRID) [PMID 19322201]; EMC2 (BioGRID) [PMID 27342126]; EML4 (BioGRID) [PMID 35831314].
RBM25 interacts with ENO1 (BioGRID) [PMID 22658674]; EP300 (BioGRID) [PMID 30110629, 33742100]; EPB41L2 (BioGRID) [PMID 24981860, 35831314]; EPB41L5 (BioGRID) [PMID 33961781]; ESR2 (IntAct/BioGRID) [PMID 21182203, 29509190]; FAM76B (BioGRID) [PMID 24981860]; FIP1L1 (BioGRID) [PMID 24981860]; FLII (BioGRID) [PMID 35831314]; FOLR1 (BioGRID) [PMID 34185411]; FOXA1 (BioGRID) [PMID 27926873]; FUS (BioGRID) [PMID 29884807]; FYCO1 (BioGRID) [PMID 35831314]; FZR1 (BioGRID) [PMID 33306668]; GAGE5 (BioGRID) [PMID 33961781]; GATAD2A (BioGRID) [PMID 35831314]; GIT1 (BioGRID) [PMID 31868085]; GOLGA2 (IntAct/BioGRID) [PMID 32296183]; GSK3A (BioGRID) [PMID 27684187]; H2AJ (BioGRID) [PMID 33961781]; H3C1 (BioGRID) [PMID 26527279]; H3C10 (BioGRID) [PMID 26527279]; H3C11 (BioGRID) [PMID 26527279]; H3C12 (BioGRID) [PMID 26527279]; H3C2 (BioGRID) [PMID 26527279]; H3C3 (BioGRID) [PMID 26527279].
RBM25 interacts with H3C4 (BioGRID) [PMID 26527279]; H3C6 (BioGRID) [PMID 26527279]; H3C7 (BioGRID) [PMID 26527279]; H3C8 (BioGRID) [PMID 26527279]; H4C1 (BioGRID) [PMID 30804502]; H4C11 (BioGRID) [PMID 30804502]; H4C12 (BioGRID) [PMID 30804502]; H4C13 (BioGRID) [PMID 30804502]; H4C14 (BioGRID) [PMID 30804502]; H4C15 (BioGRID) [PMID 30804502]; H4C16 (BioGRID) [PMID 30804502]; H4C2 (BioGRID) [PMID 30804502]; H4C3 (BioGRID) [PMID 30804502]; H4C4 (BioGRID) [PMID 30804502]; H4C5 (BioGRID) [PMID 30804502]; H4C6 (BioGRID) [PMID 30804502]; H4C8 (BioGRID) [PMID 30804502]; H4C9 (BioGRID) [PMID 30804502]; HDAC1 (BioGRID) [PMID 35831314]; HDAC5 (BioGRID) [PMID 21081666]; HDLBP (BioGRID) [PMID 36244648]; HECTD1 (BioGRID) [PMID 35831314]; HERC2 (BioGRID) [PMID 29511261]; HERPUD1 (BioGRID) [PMID 31699956]; HNRNPH1 (BioGRID) [PMID 26760575].
RBM25 interacts with HNRNPM (BioGRID) [PMID 22939629]; HOXA5 (BioGRID) [PMID 24981860]; HSF1 (BioGRID) [PMID 36339263]; HSPB1 (IntAct/BioGRID) [PMID 25277244]; HTT (IntAct/BioGRID) [PMID 25959826]; HULC (BioGRID) [PMID 32572027]; HUS1 (BioGRID) [PMID 35271311]; IFI16 (BioGRID) [PMID 25693804, 31665637]; IFI27L1 (BioGRID) [PMID 33961781]; IFI6 (BioGRID) [PMID 33961781]; IKZF1 (BioGRID) [PMID 35583604]; IKZF3 (BioGRID) [PMID 35583604]; INS (BioGRID) [PMID 32457219]; ISG15 (BioGRID) [PMID 33024031]; JMJD6 (IntAct/BioGRID) [PMID 21555454, 28514442, 33961781]; JUN (IntAct) [PMID 25609649]; KDF1 (BioGRID) [PMID 32239614]; KIF14 (BioGRID) [PMID 31586073]; KIF20A (BioGRID) [PMID 31586073]; KIF23 (BioGRID) [PMID 31586073]; KLHL20 (BioGRID) [PMID 33961781]; LGR4 (BioGRID) [PMID 24639526]; LMNB1 (BioGRID) [PMID 35271311]; LRPAP1 (BioGRID) [PMID 24981860]; LRRK2 (IntAct) [PMID 31046837].
RBM25 interacts with LUC7L (BioGRID) [PMID 26186194]; MAP1LC3B (BioGRID) [PMID 31006538]; MAP2K1 (IntAct/BioGRID) [PMID 31980649]; MARK2 (BioGRID) [PMID 35271311]; MARK4 (BioGRID) [PMID 35271311]; MECP2 (BioGRID) [PMID 24981860]; MEN1 (BioGRID) [PMID 35850772]; MEPCE (BioGRID) [PMID 24981860]; MFAP1 (BioGRID) [PMID 24981860]; MOV10 (BioGRID) [PMID 22658674]; MRPL42 (BioGRID) [PMID 33961781]; MSH2 (BioGRID) [PMID 22939629]; MSH6 (BioGRID) [PMID 35831314]; MSX2 (BioGRID) [PMID 35356984]; MYC (BioGRID) [PMID 35013218, 36424410]; MYH10 (BioGRID) [PMID 35831314]; MYO1B (BioGRID) [PMID 33961781]; NCAPG (BioGRID) [PMID 35831314]; NCBP1 (IntAct) [PMID 32960270]; NCBP2 (IntAct) [PMID 32960270]; NCBP3 (IntAct) [PMID 26382858, 32960270]; NCSTN (BioGRID) [PMID 22939629]; NEIL3 (IntAct/BioGRID) [PMID 26496610]; NFIA (BioGRID) [PMID 22939629]; NFKB1 (BioGRID) [PMID 35831314].
RBM25 interacts with NKAP (IntAct/BioGRID) [PMID 28514442]; NPAS2 (BioGRID) [PMID 33961781]; NR2C2 (BioGRID) [PMID 30463901]; NRBP1 (BioGRID) [PMID 35271311]; NSRP1 (BioGRID) [PMID 24981860]; NTRK1 (BioGRID) [PMID 25921289]; NUCKS1 (BioGRID) [PMID 35831314]; NUDT21 (BioGRID) [PMID 24981860]; NUFIP2 (BioGRID) [PMID 24981860]; NUPR1 (BioGRID) [PMID 32780723]; NXF1 (BioGRID) [PMID 22658674]; OBSL1 (BioGRID) [PMID 24711643]; OXER1 (BioGRID) [PMID 31699956]; OXSR1 (BioGRID) [PMID 35271311]; PAK4 (BioGRID) [PMID 35271311]; PARP1 (BioGRID) [PMID 35013556]; PAXIP1 (BioGRID) [PMID 22990118]; PBK (BioGRID) [PMID 35271311]; PEG10 (BioGRID) [PMID 34467244]; PHF5A (BioGRID) [PMID 22939629]; PINK1 (BioGRID) [PMID 31300519]; PLEKHA4 (BioGRID) [PMID 31091453]; PLK1 (BioGRID) [PMID 35271311]; POC5 (IntAct) [PMID 35709258]; POLQ (IntAct/BioGRID) [PMID 30021884, 35271311].
RBM25 interacts with POP1 (BioGRID) [PMID 24981860]; PPIL4 (BioGRID) [PMID 24981860]; PPP1R10 (BioGRID) [PMID 24981860]; PPP1R12A (BioGRID) [PMID 35831314]; PPP2R2B (IntAct) [PMID 19156129]; PPP4R3A (BioGRID) [PMID 35831314]; PRC1 (BioGRID) [PMID 31586073]; PRKD2 (BioGRID) [PMID 35271311]; PRKDC (BioGRID) [PMID 22939629]; PRKN (BioGRID) [PMID 35256949, 35509820]; PRP4K (BioGRID) [PMID 24981860, 35271311]; PRPF19 (BioGRID) [PMID 22939629]; PRPF3 (BioGRID) [PMID 22939629, 26344197]; PRPF31 (IntAct/BioGRID) [PMID 22365833]; PRPF38A (BioGRID) [PMID 24981860]; PRPF40A (BioGRID) [PMID 24981860, 26344197, 33961781, 35271311, 35831314]; PRPF40B (IntAct/BioGRID) [PMID 26344197, 28514442, 33961781]; PSPC1 (BioGRID) [PMID 24981860]; PTK2 (BioGRID) [PMID 35271311]; PUF60 (BioGRID) [PMID 26344197]; PVT1 (BioGRID) [PMID 31699956]; RAB3GAP2 (BioGRID) [PMID 35831314]; RABL6 (BioGRID) [PMID 35831314]; RAF1 (BioGRID) [PMID 36244648]; RALBP1 (BioGRID) [PMID 35831314].
RBM25 interacts with RBM14 (BioGRID) [PMID 22939629]; RBM23 (IntAct/BioGRID) [PMID 22365833]; RBM39 (IntAct/BioGRID) [PMID 16051665, 22365833]; RC3H1 (BioGRID) [PMID 30209976]; RC3H2 (BioGRID) [PMID 30209976]; RCHY1 (BioGRID) [PMID 34091597]; RGS9 (IntAct/BioGRID) [PMID 28514442, 33961781]; RNF113A (BioGRID) [PMID 35819319]; RNF149 (BioGRID) [PMID 33961781]; RNF31 (BioGRID) [PMID 27545878]; RNF4 (BioGRID) [PMID 32521226]; RNF8 (BioGRID) [PMID 35831895]; RNPS1 (BioGRID) [PMID 17353931, 33961781]; RPA1 (BioGRID) [PMID 24332808]; RPA2 (BioGRID) [PMID 24332808]; RPA3 (BioGRID) [PMID 24332808]; RPL37A (BioGRID) [PMID 22939629]; RPS16 (IntAct/BioGRID) [PMID 30021884]; RPS19 (BioGRID) [PMID 24981860]; RPSA (BioGRID) [PMID 24981860]; RYBP (IntAct/BioGRID) [PMID 34316702]; SAP18 (BioGRID) [PMID 33961781]; SART1 (IntAct/BioGRID) [PMID 22365833, 24981860, 26344197]; SBNO1 (BioGRID) [PMID 26344197]; SCARNA22 (BioGRID) [PMID 22751105].
RBM25 interacts with SEPTIN7 (BioGRID) [PMID 22939629]; SERBP1 (BioGRID) [PMID 33961781]; SF1 (IntAct) [PMID 26420826]; SF3A1 (BioGRID) [PMID 35271311]; SF3A2 (IntAct) [PMID 17332742]; SF3B1 (BioGRID) [PMID 35271311]; SF3B4 (BioGRID) [PMID 24981860]; SFN (BioGRID) [PMID 17361185]; SIRT1 (BioGRID) [PMID 22939629]; SIRT7 (BioGRID) [PMID 22586326]; SKA3 (BioGRID) [PMID 33106477]; SLC30A4 (IntAct/BioGRID) [PMID 26186194, 28514442, 33961781]; SLC9A5 (BioGRID) [PMID 33961781]; SMARCA4 (BioGRID) [PMID 35831314]; SMARCB1 (BioGRID) [PMID 35831314]; SMARCC1 (BioGRID) [PMID 35831314]; SMARCC2 (BioGRID) [PMID 35831314]; SMC2 (BioGRID) [PMID 35831314]; SMN1 (BioGRID) [PMID 22939629]; SMN2 (BioGRID) [PMID 22939629]; SNAI1 (BioGRID) [PMID 29331416]; SNIP1 (BioGRID) [PMID 24981860]; SNRNP70 (BioGRID) [PMID 29802200, 35831314]; SNRPA (BioGRID) [PMID 35271311]; SNRPA1 (BioGRID) [PMID 33961781].
RBM25 interacts with SNRPB (BioGRID) [PMID 35271311]; SNRPB2 (BioGRID) [PMID 35271311]; SNRPC (BioGRID) [PMID 33961781, 35271311]; SP100 (IntAct/BioGRID) [PMID 24981860]; SP7 (IntAct/BioGRID) [PMID 35140242]; SREK1 (BioGRID) [PMID 26344197]; SRRM1 (BioGRID) [PMID 16159877, 22939629, 26344197]; SRRM2 (BioGRID) [PMID 22939629, 26344197]; SRRM4 (IntAct/BioGRID) [PMID 32296183]; SRSF1 (BioGRID) [PMID 35831314]; SRSF10 (BioGRID) [PMID 34316707]; SRSF11 (BioGRID) [PMID 26344197, 33961781]; SRSF7 (BioGRID) [PMID 33961781]; STAU1 (BioGRID) [PMID 30948266]; SUPT16H (BioGRID) [PMID 22939629]; SYDE1 (IntAct/BioGRID) [PMID 32203420]; SYT2 (BioGRID) [PMID 33961781]; TACO1 (BioGRID) [PMID 24981860]; TAF15 (BioGRID) [PMID 29884807]; TAF2 (BioGRID) [PMID 24981860]; TAL1 (IntAct/BioGRID) [PMID 35140242]; TCEA1 (BioGRID) [PMID 22939629]; TGM2 (IntAct/BioGRID) [PMID 26496610]; TIPARP (BioGRID) [PMID 35439318]; TMEM63B (BioGRID) [PMID 35271311].
RBM25 interacts with TOP1 (BioGRID) [PMID 24981860, 26344197]; TOX4 (BioGRID) [PMID 24981860]; TRA2A (BioGRID) [PMID 22939629]; TRIM37 (BioGRID) [PMID 33194618]; TRIM67 (BioGRID) [PMID 36215168]; TSPYL5 (IntAct/BioGRID) [PMID 24981860]; U2AF1 (BioGRID) [PMID 22939629]; UBE2I (BioGRID) [PMID 15561718]; UBR5 (BioGRID) [PMID 31365120]; UFL1 (BioGRID) [PMID 32807901]; UPF2 (BioGRID) [PMID 35831314]; UPF3B (BioGRID) [PMID 35831314]; USP15 (BioGRID) [PMID 35831314]; UTP14A (BioGRID) [PMID 22939629]; VCP (BioGRID) [PMID 29540532, 35831314]; VPS39 (BioGRID) [PMID 35271311]; VPS41 (BioGRID) [PMID 35271311]; VRK1 (BioGRID) [PMID 22939629]; VTN (BioGRID) [PMID 22939629]; WIF1 (BioGRID) [PMID 33961781]; YY1 (BioGRID) [PMID 24981860]; ZC3H18 (IntAct/BioGRID) [PMID 28514442, 29298432, 33961781]; ZCCHC10 (BioGRID) [PMID 33961781]; ZDHHC5 (IntAct) [PMID 31402609]; ZRANB1 (BioGRID) [PMID 35944360].
RBM25 interacts with ZWINT (IntAct/BioGRID) [PMID 26496610].
RBM25 is in a complex with ACIN1 (CORUM) [PMID 12226669]; ALYREF (CORUM) [PMID 12226669]; AQR (CORUM) [PMID 12226669]; BCAS2 (CORUM) [PMID 12226669]; BUD13 (CORUM) [PMID 12226669]; BUD31 (CORUM) [PMID 12226669]; CACTIN (CORUM) [PMID 12226669]; CD2BP2 (CORUM) [PMID 12226669]; CDC40 (CORUM) [PMID 12226669]; CDC5L (CORUM) [PMID 12226669]; CDK12 (CORUM) [PMID 12226669]; CFAP20 (CORUM) [PMID 12226669]; CIRBP (CORUM) [PMID 12226669]; CPSF6 (CORUM) [PMID 12226669]; CRNKL1 (CORUM) [PMID 12226669]; CTNNBL1 (CORUM) [PMID 12226669]; CWC15 (CORUM) [PMID 12226669]; CWC22 (CORUM) [PMID 12226669]; DDX17 (CORUM) [PMID 12226669]; DDX23 (CORUM) [PMID 12226669]; DDX39B (CORUM) [PMID 12226669]; DDX3X (CORUM) [PMID 12226669]; DDX41 (CORUM) [PMID 12226669]; DDX46 (CORUM) [PMID 12226669]; DDX5 (CORUM) [PMID 12226669].
RBM25 is in a complex with DHX15 (CORUM) [PMID 12226669]; DHX16 (CORUM) [PMID 12226669]; DHX38 (CORUM) [PMID 12226669]; DHX8 (CORUM) [PMID 12226669]; DHX9 (CORUM) [PMID 12226669]; DNAJC8 (CORUM) [PMID 12226669]; EFTUD2 (CORUM) [PMID 12226669]; EIF4A3 (CORUM) [PMID 12226669]; ESS2 (CORUM) [PMID 12226669]; HTATSF1 (CORUM) [PMID 12226669]; IGF2BP3 (CORUM) [PMID 12226669]; IK (CORUM) [PMID 12226669]; ISY1 (CORUM) [PMID 12226669]; LSM2 (CORUM) [PMID 12226669]; LSM3 (CORUM) [PMID 12226669]; LSM4 (CORUM) [PMID 12226669]; LSM6 (CORUM) [PMID 12226669]; LSM7 (CORUM) [PMID 12226669]; LUC7L3 (CORUM) [PMID 12226669]; MAGOH (CORUM) [PMID 12226669]; MFAP1 (CORUM) [PMID 12226669]; MOV10 (CORUM) [PMID 12226669]; MTREX (CORUM) [PMID 12226669]; NCBP1 (CORUM) [PMID 12226669]; NCBP2 (CORUM) [PMID 12226669].
RBM25 is in a complex with NUDT21 (CORUM) [PMID 12226669]; PABPC1 (CORUM) [PMID 12226669]; PAXBP1 (CORUM) [PMID 12226669]; PLRG1 (CORUM) [PMID 12226669]; PPIE (CORUM) [PMID 12226669]; PPIH (CORUM) [PMID 12226669]; PPIL1 (CORUM) [PMID 12226669]; PPIL2 (CORUM) [PMID 12226669]; PPIL3 (CORUM) [PMID 12226669]; PPM1G (CORUM) [PMID 12226669]; PPWD1 (CORUM) [PMID 12226669]; PRP4K (CORUM) [PMID 12226669]; PRPF18 (CORUM) [PMID 12226669]; PRPF19 (CORUM) [PMID 12226669]; PRPF3 (CORUM) [PMID 12226669]; PRPF31 (CORUM) [PMID 12226669]; PRPF4 (CORUM) [PMID 12226669]; PRPF40A (CORUM) [PMID 12226669]; PRPF6 (CORUM) [PMID 12226669]; PRPF8 (CORUM) [PMID 12226669]; PUF60 (CORUM) [PMID 12226669]; RBM15 (CORUM) [PMID 12226669]; RBM17 (CORUM) [PMID 12226669]; RBM22 (CORUM) [PMID 12226669]; RBM39 (CORUM) [PMID 12226669].
RBM25 is in a complex with RBM8A (CORUM) [PMID 12226669]; RNPS1 (CORUM) [PMID 12226669]; SART1 (CORUM) [PMID 12226669]; SF1 (CORUM) [PMID 12226669]; SF3A1 (CORUM) [PMID 12226669]; SF3A2 (CORUM) [PMID 12226669]; SF3A3 (CORUM) [PMID 12226669]; SF3B1 (CORUM) [PMID 12226669]; SF3B2 (CORUM) [PMID 12226669]; SF3B3 (CORUM) [PMID 12226669]; SF3B4 (CORUM) [PMID 12226669]; SF3B6 (CORUM) [PMID 12226669]; SLU7 (CORUM) [PMID 12226669]; SMNDC1 (CORUM) [PMID 12226669]; SMU1 (CORUM) [PMID 12226669]; SNRNP200 (CORUM) [PMID 12226669]; SNRNP27 (CORUM) [PMID 12226669]; SNRNP40 (CORUM) [PMID 12226669]; SNRNP70 (CORUM) [PMID 12226669]; SNRPA (CORUM) [PMID 12226669]; SNRPA1 (CORUM) [PMID 12226669]; SNRPB (CORUM) [PMID 12226669]; SNRPB2 (CORUM) [PMID 12226669]; SNRPC (CORUM) [PMID 12226669]; SNRPD1 (CORUM) [PMID 12226669].
RBM25 is in a complex with SNRPD2 (CORUM) [PMID 12226669]; SNRPD3 (CORUM) [PMID 12226669]; SNRPE (CORUM) [PMID 12226669]; SNRPF (CORUM) [PMID 12226669]; SNRPG (CORUM) [PMID 12226669]; SNU13 (CORUM) [PMID 12226669]; SNW1 (CORUM) [PMID 12226669]; SPEN (CORUM) [PMID 12226669]; SRRM1 (CORUM) [PMID 12226669]; SRRM2 (CORUM) [PMID 12226669]; SRRT (CORUM) [PMID 12226669]; SRSF1 (CORUM) [PMID 12226669]; SRSF11 (CORUM) [PMID 12226669]; SRSF2 (CORUM) [PMID 12226669]; SRSF3 (CORUM) [PMID 12226669]; SRSF4 (CORUM) [PMID 12226669]; SRSF5 (CORUM) [PMID 12226669]; SRSF6 (CORUM) [PMID 12226669]; SRSF7 (CORUM) [PMID 12226669]; SRSF9 (CORUM) [PMID 12226669]; SYF2 (CORUM) [PMID 12226669]; TCERG1 (CORUM) [PMID 12226669]; TFIP11 (CORUM) [PMID 12226669]; THOC1 (CORUM) [PMID 12226669]; THOC2 (CORUM) [PMID 12226669].
RBM25 is in a complex with THOC3 (CORUM) [PMID 12226669]; THOC5 (CORUM) [PMID 12226669]; THOC6 (CORUM) [PMID 12226669]; THOC7 (CORUM) [PMID 12226669]; TRA2B (CORUM) [PMID 12226669]; TRIR (CORUM) [PMID 12226669]; TXNL4A (CORUM) [PMID 12226669]; U2AF1 (CORUM) [PMID 12226669]; U2AF2 (CORUM) [PMID 12226669]; U2SURP (CORUM) [PMID 12226669]; USP39 (CORUM) [PMID 12226669]; VIRMA (CORUM) [PMID 12226669]; WBP11 (CORUM) [PMID 12226669]; WTAP (CORUM) [PMID 12226669]; XAB2 (CORUM) [PMID 12226669]; ZNF207 (CORUM) [PMID 12226669].